Gene list: indinavir CTD 00007291
Species: Homo sapiens
Database: Enrichr library DSigDB
Set type: genes related to a drug: targets, kinase assay hits, perturbation signatures and literature links
Resource: http://tanlab.ucdenver.edu/DSigDB/DSigDBv1.0/

Genes (14):
- ABCB11 (ATP binding cassette subfamily B member 11)
- ADIPOQ (adiponectin, C1Q and collagen domain containing)
- CCL2 (C-C motif chemokine ligand 2)
- CCL3 (C-C motif chemokine ligand 3)
- CRP (C-reactive protein)
- CYP1A2 (cytochrome P450 family 1 subfamily A member 2)
- CYP2C19 (cytochrome P450 family 2 subfamily C member 19)
- CYP2C9 (cytochrome P450 family 2 subfamily C member 9)
- CYP2D6 (cytochrome P450 family 2 subfamily D member 6 (gene/pseudogene))
- CYP3A4 (cytochrome P450 family 3 subfamily A member 4)
- IL6 (interleukin 6)
- LEP (leptin)
- SLC25A19 (solute carrier family 25 member 19)
- TNF (tumor necrosis factor)
